Organism: Homo sapiens
Source: Enrichr library ENCODE TF ChIP-seq 2015
Set type: target genes near binding peaks of a transcription factor in ChIP experiments
Resource: http://genome.ucsc.edu/ENCODE/downloads.html

Genes (1150):
AASDH, ABCA17P, ABCD2, ABCF3, ABHD5, ABT1, ACAD11, ACBD5, ACCS, ACP2, ACTR6, ACTR8, ADH5, ADPGK, AFF3, AFMID, AGK, AIRIM, AKAP8L, AKAP9, AKR1B1, AKR1B15, AKT1S1, ALG1, ALG10B,
ALG2, ALKBH3, AMD1, ANAPC1, ANAPC10, ANAPC11, ANAPC16, ANGPTL6, ANKRD34A, ANKRD49, AP1G1, AP2B1, APOBEC3C, APTX, AQR, ARB2BP, ARFIP2, ARHGAP10, ARHGAP31, ARHGDIB, ARL6IP1, ARMC1, ARRDC3, ARSK, ASCC3,
ASH2L, ATE1, ATG14, ATG4C, ATN1, ATP10D, ATP2C1, ATP5MC1, ATP5MG, ATP5MK, ATP6V1E1, ATP6V1H, ATP7A, AUNIP, AXDND1, AZIN1, B4GALT7, B9D2, BABAM2, BAG4, BBC3, BBS1, BBS10, BBS5, BCL2A1,
BCL2L12, BCL2L13, BLOC1S6, BMS1, BMS1P4, BNIP3L, BORCS7, BORCS7-ASMT, BORCS8, BORCS8-MEF2B, BRCA1, BRCA2, BRD8, BRF2, BYSL, C11ORF48, C11orf58, C11orf71, C12orf43, C15orf40, C19orf48P, C1D, C1QBP, C1R, C2orf76,
C3orf62, C5orf22, C5orf34, C5orf63, C6orf120, C6orf52, C7orf25, C9orf85, CAAP1, CACTIN, CAGE1, CALM1, CALR, CALU, CARMIL2, CBLN3, CCDC117, CCDC121, CCDC138, CCDC163, CCDC174, CCDC191, CCDC7, CCDC77, CCDC88B,
CCDC9, CCL5, CCNB1, CCR1, CCR4, CCT4, CCT7, CD101, CD300A, CD37, CD69, CDC123, CDC37L1, CDC73, CDIP1, CDK11A, CDK11B, CDK5RAP1, CDK7, CDKAL1, CDKL3, CDKN1A, CEBPZ, CENPH, CENPL,
CENPP, CEP162, CEP170, CERCAM, CFAP20, CFAP298, CFAP53, CFP, CHAC2, CHCHD5, CHD8, CHMP1B, CHTOP, CIPC, CLCF1, CLEC2D, CLNK, CMTM3, CNIH1, CNN2, CNPY4, COA1, COA4, COA5, COA6,
COG4, COIL, COMMD1, COMMD2, COMMD6, COPB1, COPG1, COPS2, COPS5, COPZ1, COQ10B, COQ4, COX10, COX5A, COXFA4, COXFA4L2, CRADD, CRBN, CREBL2, CRLF2, CROT, CSF1, CSTF2T, CSTPP1, CTH,
CTR9, CTSC, CUL2, CUL4A, CUL9, CWC22, CWC25, CWF19L1, CXXC4, CYB561D2, CYB5R5, CYCS, CZIB, DARS2, DAZAP2, DCAF10, DCAF11, DCDC1, DCP1A, DCTN5, DCUN1D5, DDX19A, DDX19B, DDX20, DDX31,
DDX41, DDX46, DDX47, DDX6, DECR1, DENND1C, DGKA, DHODH, DHRS11, DHX8, DIMT1, DIS3L2, DMAC1, DMAC2, DMAP1, DNAH7, DNAJA1, DNAJC24, DNM1L, DNTTIP2, DPAGT1, DPH6, DRAP1, DRG2, DROSHA,
DSTYK, DTWD1, DUS2, DVL2, DYNC2H1, DYNC2I2, EAF2, ECHDC1, EEF1G, EEFSEC, EFCAB12, EFHC1, EID1, EIF1B, EIF2S1, EIF3E, EIF3M, EIF5A, EIF6, ELL2, ELP3, EMC4, EMC9, EPM2A, EPN1,
ERCC1, ERMARD, ERV3-1, EWSR1, EXOC7, EXOSC2, EXOSC6, FABP5P3, FAHD1, FAIM, FAM111A, FAM204A, FAM219B, FAM227B, FAN1, FARS2, FASTKD2, FASTKD4, FAU, FBF1, FBXL13, FBXL9P, FBXO22, FBXO34, FBXO38,
FBXO4, FBXO6, FBXW11, FBXW2, FCRLA, FIRRM, FLJ30679, FLJ32224, FLJ40852, FLNB, FLT3LG, FOXN3, FRA10AC1, FRG1, FRMD8, FSAF1, FSD2, FUT2BP, FUZ, GAR1, GAS5, GATB, GATC, GCNT1, GEMIN7,
GGA2, GGCT, GHITM, GLMP, GNGT2, GNPAT, GNPDA2, GNS, GOLGB1, GOLT1B, GOPC, GORAB, GOSR2, GPALPP1, GPAM, GPATCH2, GPATCH3, GPN3, GPR18, GRPEL2, GSTA4, GSTO2, GSTT1, GTF2A2, GTF2H1,
GTF3C4, GTPBP10, GTPBP4, H1-10, H1-10-AS1, H2AC20, H2BC18, H2BC4, H2BC8, HADH, HAUS1, HAUS4, HBS1L, HCG11, HEATR5A, HELB, HELQ, HEMK2, HENMT1, HES1, HEXA-AS1, HIBCH, HIGD2B, HIKESHI, HIPK1,
HMG20A, HMGCL, HNRNPA1L2, HNRNPH1, HNRNPUL1, HOOK2, HPD, HROB, HSD17B11, HSD3B7, HSP90AB1, HSPBAP1, HYCC2, IARS1, ICAM2, ICE2, IDI1, IFFO1, IFI27L1, IFI6, IFITM2, IFT172, IFT56, IFT70A, IGFLR1,
IK, IL10RB, IL12RB1, IL15, IL23R, ING4, INO80B, INO80B-WBP1, INO80D, INPP5E, INPP5K, INTS13, IQCB1, IRAG2, ITGB3BP, JAK3, JMJD7, JMJD7-PLA2G4B, KANSL3, KAT2B, KBTBD6, KDM1A, KDM5C, KHDC4, KIAA0586,
KIAA0753, KIF20A, KIF20B, KIFBP, KLHDC1, KLHL20, KLHL28, KNL1, KPNA5, KPTN, KRR1, LAMTOR2, LAMTOR3, LAPTM4A, LARS1, LAX1, LDLR, LENG8, LGALS8-AS1, LINC-PINT, LINC00265, LINC01547, LLPH, LMAN2, LOC100128164,
LOC100130581, LOC100130855, LOC100131067, LOC100131733, LOC100133315, LOC100134713, LOC100134868, LOC100288842, LOC100289495, LOC100306951, LOC100505687, LOC100507053, LOC100507240, LOC100507246, LOC100507250, LOC100507266, LOC100507466, LOC100507557, LOC100507564, LOC100507600, LOC100616668, LOC149086, LOC150776, LOC155060, LOC283710,
LOC284385, LOC400950, LOC440288, LOC442421, LOC645431, LOC647979, LOC728558, LOC728613, LOC728752, LOC729156, LRCH3, LRPPRC, LRRC25, LRRC49, LRRC59, LSM1, LSM7, LTA4H, LTV1, LY9, LZTFL1, MAGOH, MAGOHB, MAP1LC3B2, MAPK1IP1L,
MAPKBP1, MARCHF7, MASTL, MATR3, MAU2, MBD5, MBTD1, MCAT, MCCC2, MDN1, MDP1, MED11, MED23, MED28, MED31, MED8, MEF2A, MELK, METAP2, METTL14, METTL25, MIGA1, MIPEP, MIR3124, MIR3175,
MIR3184, MIR423, MIR4437, MIR4513, MIR4521, MIR4707, MIR4754, MIR760, MIR766, MIS18A, MIS18BP1, MKRN2, MOB3A, MPEG1, MPI, MPLKIP, MRE11, MRNIP, MRPL1, MRPL10, MRPL17, MRPL2, MRPL21, MRPL27, MRPL3,
MRPL33, MRPL34, MRPL35, MRPL37, MRPL38, MRPL39, MRPL44, MRPL47, MRPL48, MRPL49, MRPL52, MRPS10, MRPS14, MRPS15, MRPS17, MRPS18C, MRPS21, MRPS23, MRPS24, MRPS27, MRPS28, MRPS31, MRPS35, MTERF1, MTF2,
MTMR9, MTRF1, MUTYH, MX2, MXI1, MYG1, MYL12A, MYL6B, MYLK-AS1, N4BP2L2, NAGK, NAGPA, NARS1, NBAS, NCAPD3, NCK1, NCSTN, NDUFA2, NDUFAF1, NDUFAF5, NDUFAF7, NDUFB10, NDUFB3, NDUFB5, NDUFV1,
NEDD1, NEK9, NEMF, NEU3, NFKB1, NFX1, NGRN, NHLRC2, NHLRC3, NIBAN3, NIF3L1, NKG7, NMB, NME1, NME1-NME2, NOC3L, NOL8, NOLC1, NOP10, NOP56, NOP58, NOPCHAP1, NOSIP, NPLOC4, NPRL2,
NR1H2, NRDC, NSL1, NSMCE2, NSUN3, NUCLEOLIN, NUDT17, NUDT5, NUF2, NUFIP1, NUFIP2, NUP107, NUP43, NUP54, OAS3, OAZ1, OCIAD2, OFD1, OIP5, ORC3, OSTM1, OXSM, P2RY11, P2RY8, PAF1,
PALB2, PANK1, PANK2, PARL, PARP10, PARP15, PARP3, PARP9, PCED1A, PCMTD1, PCNP, PCYT1A, PDAP1, PDCD11, PDCD1LG2, PDCD6IP, PDCD7, PDP2, PDS5A, PDSS2, PEX19, PFDN4, PFDN5, PGBD2, PHB1,
PIGG, PIGL, PIGT, PIGY, PIK3R4, PILRB, PIP4K2B, PIP4K2C, PIP5KL1, PKIA, PKN2, PLCB2, PLEKHA8P1, PLEKHM3, PLPBP, PLPP5, PLPP6, PMF1, PMF1-BGLAP, PMS1, PMS2P3, PMVK, POLB, POLK, POLR1E,
POLR1F, POLR1H, POLR2M, POLR3A, POLR3H, POM121C, PPCS, PPIH, PPOX, PPP1R12A, PPP1R15B, PPP1R2, PPP2R1B, PPP2R3C, PPP6C, PRDM4, PRH1-PRR4, PRMT7, PRMT9, PRORSD1P, PROSER3, PRPF3, PRPSAP1, PRPSAP2, PSMA3,
PSMA6, PSMB7, PSMC6, PSMD13, PSMD3, PSMD6, PSMD9, PSME3, PSMG3, PSMG3-AS1, PTAR1, PTCD2, PTCD3, PTK2B, PTPMT1, PTPN4, PTRH2, PYCR2, PYGO2, QARS, QPCTL, RAB27A, RAB34, RABGGTA, RAD1,
RAD51AP1, RAD51C, RALGAPA1, RANBP6, RANGRF, RARS1, RARS2, RBBP5, RBBP9, RBL1, RBM34, RBM45, RBM8A, REC8, RECQL, RELCH, RGS1, RGS5, RHOC, RINL, RINT1, RIPK2, RIT1, RLF, RNASE6,
RNASEK, RNASEK-C17orf49, RNF103, RNF145, RNF185, RNFT1, RNPS1, RNU11, RNU4ATAC, RPAP3, RPF2, RPL21, RPL21P28, RPL22L1, RPL26, RPL27A, RPL28, RPL30, RPL31, RPL35, RPL35A, RPL37A, RPL38, RPL39, RPL39L,
RPL7, RPL8, RPL9, RPPH1, RPS13, RPS15, RPS16, RPS24, RPS25, RPS26, RPS27, RPS3A, RPS6, RRM1, RRN3, RSU1, RTCA, RTN3, S100A13, SACK1D, SAE1, SASS6, SCFD2, SDAD1, SDF2,
SDHC, SEC22B, SEC23IP, SEC24C, SELENOT, SENP7, SEPTIN7, SERP1, SETD1A, SETD4, SETDB1, SFPQ, SFSWAP, SFT2D1, SGO2, SH2D2A, SH3BGRL3, SH3GL1, SHQ1, SIDT1, SIRT4, SKIC3, SLAMF7, SLC10A7, SLC19A2,
SLC1A1, SLC25A32, SLC25A4, SLC25A42, SLC25A46, SLC25A6, SLC2A1, SLC30A5, SLC30A6, SLC30A9, SLC33A2, SLC35B3, SLC35G1, SLC38A6, SLC39A11, SLC5A3, SLC60A2, SLFN13, SLTM, SLU7, SMARCB1, SMARCC1, SMARCD1, SMC3, SMDT1,
SMG8, SMIM12, SMIM20, SNAPC1, SNAPC3, SNHG32, SNHG4, SNHG5, SNHG7, SNORD60, SNORD96A, SNRNP27, SNRPA1, SNRPB2, SNRPC, SNX14, SNX20, SOCS2, SOX9, SP100, SP140, SP140L, SP3, SPAG4, SPAG8,
SPART-AS1, SPATA4, SPATC1, SPNS1, SPPL2B, SPRTN, SPTLC1, SREK1IP1, SRP19, SRP72, SRP9, SRSF1, SRSF10, SSBP1, SSR3, STAG3L4, STAM, STAM2, STAP1, STARD10, STOM, STOML2, STPG2, STYK1, SUCLA2,
SUCLG1, SUGT1P3, SUMF1, SUMF2, SUMO1, SV2A, SYCE2, TACO1, TAF10, TAF13, TAF1C, TAF2, TARS2, TATDN3, TBC1D12, TBC1D15, TBC1D17, TBC1D19, TBL1X, TCAIM, TCHP, TDG, TDP2, TEFM, TEP1,
TEX264, TFIP11, THAP1, THAP10, THAP2, THAP9, THOC5, THSD1P1, THUMPD1, THUMPD3, TIA1, TIMM10B, TIMM13, TIMM17A, TIMM22, TIMM44, TIMM9, TIMP1, TK1, TLCD1, TLE4, TMCO1, TMCO6, TMED7, TMED7-TICAM2,
TMED9, TMEM120A, TMEM120B, TMEM126A, TMEM138, TMEM140, TMEM14C, TMEM167B, TMEM18, TMEM183A, TMEM183BP, TMEM25, TMEM260, TMEM277P, TMEM35B, TMEM39A, TMPPE, TMX1, TOP3B, TOR2A, TP53BP1, TP53TG1, TPRA1, TRAPPC2, TRAPPC4,
TRIAP1, TRIB1, TRIM38, TRIM56, TRIM61, TRIP4, TRMO, TRMT1, TRMT10C, TRMT11, TRMT5, TRMT61B, TSC22D4, TSFM, TSG101, TSN, TSPYL4, TTC1, TTC14, TTC5, TUBG2, TUBGCP3, TUFM, TYW2, UBA2,
UBAP1, UBE2L3, UBE2N, UBE4A, UBR1, UBXN7, UBXN8, UCKL1, UFSP2, ULK4, UNC50, UPP1, UQCRC1, URM1, USE1, USP16, USP21, USP53, USPL1, UTP11, UTP25, VCPKMT, VGLL4, VMP1, VPS16,
VPS33A, VPS37B, VPS4B, VPS50, VPS51, VPS9D1, VTA1, VTI1A, VTI1B, VTRNA1-2, WASHC4, WASHC5, WBP2NL, WDPCP, WDR31, WDR4, WDR45, WDR53, WDR55, WDR5B, WDR7, WDR73, WDR83OS, WWP2, XAF1,
XPNPEP3, XRCC2, XRN1, XTBD1, YIPF4, YKT6, YTHDC1, YTHDC2, YTHDF2, ZBED11, ZBP1, ZBTB11, ZBTB25, ZBTB3, ZBTB6, ZC2HC1C, ZC3H6, ZCCHC4, ZCCHC8, ZCCHC9, ZDHHC6, ZHX2, ZMAT2, ZMAT5, ZMPSTE24,
ZNF101, ZNF107, ZNF114, ZNF169, ZNF226, ZNF23, ZNF234, ZNF260, ZNF276, ZNF3, ZNF33B, ZNF346, ZNF35, ZNF350, ZNF408, ZNF410, ZNF438, ZNF48, ZNF484, ZNF490, ZNF510, ZNF511, ZNF517, ZNF544, ZNF546,
ZNF566, ZNF573, ZNF593, ZNF614, ZNF621, ZNF622, ZNF639, ZNF641, ZNF653, ZNF724, ZNF763, ZNF770, ZNF780B, ZNF791, ZNF8, ZNF827, ZNF845, ZNF846, ZNHIT6, ZPR1, ZRANB2, ZRSR2, ZSCAN12, ZSCAN16, ZSWIM1

Gene list: MTA3 GM12878 hg19
